microRNA set: TRAF1
Species: Homo sapiens
Database: miEAA, NPInter mature

microRNAs (1):
- hsa-miR-378a-5p
